basophil activation
Rattus norvegicus, Gene Ontology annotations

The change in morphology and behavior of a basophil resulting from exposure to a cytokine, chemokine, soluble factor, or to (at least in mammals) an antigen which the basophil has specifically bound via IgE bound to Fc-epsilonRI receptors.

Identifier: GO:0045575
Parent terms: is a granulocyte activation
Child terms with annotated genes: basophil activation involved in immune response (3)
Aspect: biological process
Evidence codes: IDA direct assay; IEA electronic annotation; ISO sequence orthology

Genes annotated directly (2):
- Prg3 (proteoglycan 3, pro eosinophil major basic protein 2): involved in, IEA; ISO
- Tex101 (testis expressed 101): involved in, IDA PMID:11809740

Further genes annotated to more specific terms (3):
Enpp3, Kars1, Pi4k2a
